# L-tyrosine biosynthesis

Organism: Homo sapiens
Source: Biocyc, Enrichment Map gene sets

Genes (1):
- PAH (phenylalanine hydroxylase)

Identifier: PWY-6134
